Compound: (+)-SCH-23390
Species: Homo sapiens
Database: Probes & Drugs

Targets (10):
- CHRM1 (cholinergic receptor muscarinic 1): biochemical pActivity 5.4
- CYP1A2 (cytochrome P450 family 1 subfamily A member 2): biochemical pActivity 4.5
- CYP2D6 (cytochrome P450 family 2 subfamily D member 6 (gene/pseudogene)): biochemical pActivity 6.2
- CYP3A4 (cytochrome P450 family 3 subfamily A member 4): biochemical pActivity 5.0
- DRD1 (dopamine receptor D1): biochemical pActivity 6.72
- DRD2 (dopamine receptor D2): antagonist; biochemical pActivity 5.3
- HSD17B10 (hydroxysteroid 17-beta dehydrogenase 10): biochemical pActivity 4.8
- NFKB1 (nuclear factor kappa B subunit 1): biochemical pActivity 5.55
- THPO (thrombopoietin): biochemical pActivity 5.3
- TSHR (thyroid stimulating hormone receptor): biochemical pActivity 5.5
